Curated Gene Ontology annotations of one organism
Evidence codes: ISS sequence or structural similarity

mitochondrial inner membrane (cellular component, GO:0005743)
- MT-CYB (Cytochrome b): located in, ISS

Organism: Echymipera kalubu
